Organism: Mus musculus
Source: MSigDB 2026.2.Mm, GO biological process

Members (26):
Acat1, Acly, Acss1, Acss2, Bckdk, Dip2a, Dlat, Dld, Mlycd, Mpc1, Mpc2, Pdha1, Pdha2, Pdhb, Pdhx, Pdk1, Pdk2, Pdk3, Pdk4, Pdp1, Pdpr, Pgk1, Ppcs, Sirt4, Tpk1,
Vdac1

Set: GOBP_ACETYL_COA_BIOSYNTHETIC_PROCESS
acetyl-CoA biosynthetic process
Exact source: GO:0006085
